GO term: telomerase holoenzyme complex
Species: Xenopus tropicalis
Database: Gene Ontology annotations
Description: Telomerase is a ribonucleoprotein enzyme complex, with a minimal catalytic core composed of a catalytic reverse transcriptase subunit and an RNA subunit that provides the template for telomeric DNA addition. In vivo, the holoenzyme complex often contains additional subunits.
Identifier: GO:0005697
Parent terms: is a nuclear protein-containing complex; is a catalytic complex; is a ribonucleoprotein complex
Child terms with annotated genes: telomerase catalytic core complex (1)
Aspect: cellular component
Evidence codes: IBA biological aspect of ancestor; IEA electronic annotation; ISS sequence or structural similarity

Genes annotated directly (3):
- acd (ACD shelterin complex subunit and telomerase recruitment factor): part of, IEA
- gar1 (GAR1 homolog, ribonucleoprotein): part of, ISS
- nhp2 (NHP2 ribonucleoprotein): part of, ISS

Genes annotated directly: part of, IBA (4):
- smg5 (SMG5 nonsense mediated mRNA decay factor)
- smg6 (SMG6 nonsense mediated mRNA decay factor)
- smg7 (SMG7 nonsense mediated mRNA decay factor)
- tep1 (telomerase associated protein 1)

Further genes annotated to more specific terms (1):
- tert (telomerase reverse transcriptase)
